# Exhausted T(Tex) cell, Undefined, Melanoma

Organism: Homo sapiens
Source: CellMarker 2.0
Tissue: Undefined
Condition: Melanoma

Marker genes (4):
- PDCD1 (programmed cell death 1): experiment (PMID 33613870)
- TIGIT (T cell immunoreceptor with Ig and ITIM domains): experiment (PMID 33613870)
- HAVCR2 (hepatitis A virus cellular receptor 2): experiment (PMID 33613870)
- LAG3 (lymphocyte activating 3): experiment (PMID 33613870)

Cell Ontology: CL:0011025
Papers: Wide and deep learning for automatic cell type identification. Computational and structural biotechnology journal 2021 (PMID 33613870)
